# GBX2 (gastrulation brain homeobox 2)

Organism: Homo sapiens
Source: ChEA3 tissue library, circulatory
Content: genes co-expressed with the factor in samples of this tissue

Co-expressed genes (300):
WRAP73, SPR, RAC3, SLC27A4, DBNDD1, CORO7, ATP6V0E2, LYPLA2, MAPK11, PAQR4, TMEM102, TARBP2, RPUSD1, LRRC45, ELAC2, KATNB1, FSD1, LIG1, PKN3, NAGPA, POLD1, RBM38, FRMD8, DPH2, RANGAP1,
GALE, NELFB, CHTF18, PPCDC, DEF8, PODXL2, MRPL38, SLC25A10, PRXL2B, TEDC2, C1orf159, GAS2L1, SSNA1, SYNGR2, NADK, MIIP, BRME1, WRAP53, CEP131, PPP5C, RGS19, TEAD4, GPATCH3, TUFM, BCAT2,
NUP85, DCTPP1, RSAD1, ALYREF, TMEM177, SPINDOC, TRABD, TSEN54, ALDH4A1, GPRIN1, EDC4, PUF60, POMGNT2, CDCA4, CDC34, SLC37A4, FAM131C, CNTROB, ADISSP, SAC3D1, ELMO3, MRPS2, RCE1, DYNC2I2, PRELID1,
MTFP1, ADAT3, UCKL1, SLC16A5, TAF6L, JPT1, PHB1, SPOUT1, UBAC1, NTHL1, KPTN, DUS1L, F12, YJU2, MACROD1, SPATA2L, ACADS, BRMS1, PMPCA, NUBP2, KLHL17, CXXC1, ENDOG, SLC25A39, MTG1,
PCBD1, BCL2L1, RPUSD3, ACD, ARMC7, POLR2E, SIRT7, MRPS34, TELO2, PPM1J, FLAD1, CTU2, COMTD1, TUSC2, POLRMT, HES4, RASSF7, SPNS1, GRK6, ACTG1, ZGPAT, CCDC22, ATG4B, MRGBP, CD320,
ADRM1, SNRPB, RTEL1, LRWD1, KIF12, MCAT, GOT2, FDXR, LRFN1, SENP3, EFTUD2, TOMM40L, HOXA1, DDX28, CLUH, THAP4, C1orf35, ELFN2, TUBG1, ARHGAP33, TMEM109, NOL12, CCDC17, PAXX, INTS11,
FPGS, PSCA, ARMC6, MCM5, ACTR5, SARS2, UNC5A, NOSIP, NDUFV1, TRAP1, MRM3, MRPL28, TCOF1, SAPCD2, HYAL3, VAC14, BCAP31, RAPGEF3, GPKOW, RHOC, DDX56, BOP1, E4F1, CHST10, ZDHHC18,
WASH7P, ZDHHC12, FO538757.1, NRG2, PAFAH1B3, MAP4K2, RHOF, DMAC2, AUP1, DGKZ, CCDC86, IDH3B, LKAAEAR1, PPP1CA, E2F4, SDHA, UQCRC1, NUDT8, BRAT1, CCAR2, LRFN4, APRT, TONSL, SCRIB, CHMP1A,
RABL6, RNF220, UNG, NABP2, DTYMK, DHX34, DHRS11, TRIP10, KRT15, STK25, BCL2L12, R3HCC1, CAPN10, CIAPIN1, DDX11, TMEM54, RITA1, OVCA2, GPS1, DRC4, GPX4, RILP, SLC19A1, C6orf136, ENKD1,
NCAPH2, H2AX, PPP1R35, SLC66A2, ADCK5, INPP5K, SLC4A11, URM1, ESS2, CCDC137, ZMYND19, ARF5, SUV39H1, DDX23, SAMD10, PEX14, HMOX2, C19orf48P, AURKAIP1, MICB, C1orf216, CPTP, CD2BP2, IMPDH1, FAM174C,
POC1A, LRRC3, TMEM74B, ETNK2, PLEKHJ1, FKBP1B, PEX16, CCNE1, DECR2, TOMM40, MON1A, IFRD2, DGCR6L, SLC66A1, RALY, TRIM7, RP11-343C2.11, GPX1, CTNNBIP1, PEX10, SMYD5, TNIP2, CCHCR1, U47924.6, TOP6BL,
DUS2, STIP1, DISP3, TAFAZZIN, WDR5, NOC4L, XRCC3, SRRT, IRF3, NUP93, PRPF31, ATAD3B, CENPT, FASTKD4, GMIP, STK11IP, ADCK2, GFER, STRA13, RCC1L, PINX1, RP11-5P18.10, DDX39A, TACO1, CYC1
